neural rod
Danio rerio, Alliance of Genome Resources curated wild-type expression

An intermediate stage in the development of the central nervous system present during the segmentation period; the neural rod is roughly cylindrical in shape, forms from the neural keel, and is not yet hollowed out into the neural tube.

Identifier: ZFA:0000133
Parent terms: is a anatomical entity; is a portion of tissue
Child terms with annotated genes: floor plate neural rod (6); lateral wall neural rod (1); posterior neural rod (90); anterior neural rod (157); midbrain hindbrain boundary neural rod (54)
Aspect: zebrafish anatomy

Genes expressed here (245):
- calb2b: (Segmentation:14-19 somites, RNA in situ)
- chst2b: (Segmentation:5-9 somites, RNA in situ)
- khdrbs1b: (Segmentation:5-9 somites, RNA in situ)
- alcamb: (Segmentation:5-9 somites, RNA in situ)
- hoxc1a: (Segmentation:14-19 somites, RNA in situ)
- ccdc85b: (Segmentation:14-19 somites, RNA in situ)
- id:ibd2217 (id:ibd2217): (Segmentation:5-9 somites, RNA in situ)
- bty: (Segmentation:5-9 somites, RNA in situ) PMID:15890331
- kcnma1b: (Segmentation:5-9 somites, RNA in situ) PMID:33728688
- efnb3b (ephrin B3b): (Segmentation:14-19 somites, RNA in situ)
- tbx2b: (Segmentation:14-19 somites, RNA in situ)
- plxna1a: (Segmentation:14-19 somites, RNA in situ) PMID:33811086
- klf7b: (Segmentation:14-19 somites, RNA in situ)
- hoxb2a (homeobox B2a): (Segmentation:14-19 somites, RNA in situ)
- gdf6a: (Segmentation:14-19 somites, RNA in situ) PMID:7734395
- rarab: (Segmentation:5-9 somites, RNA in situ) PMID:17195188; (Segmentation:10-13 somites, RNA in situ) PMID:17195188; 1 more
- sall1a: (Segmentation:14-19 somites, RNA in situ)
- dre-mir-20a: (Segmentation:5-9 somites, RNA in situ) PMID:25833418
- her12: (Segmentation:14-19 somites, RNA in situ)
- neurod4: (Segmentation:14-19 somites, RNA in situ); (Segmentation:5-9 somites, RNA in situ)
- egr2b: (Segmentation:5-9 somites, RNA in situ)
- im:7145949: (Segmentation:14-19 somites, RNA in situ)
- irx2a: (Segmentation:14-19 somites, RNA in situ) PMID:16217788
- apela: (Segmentation:5-9 somites, RNA in situ) PMID:24316148
- zgc:77614 (zgc:77614): (Segmentation:14-19 somites, RNA in situ)
- dpy19l1l: (Segmentation:5-9 somites, RNA in situ) PMID:40344050
- hoxc6b: (Segmentation:14-19 somites, RNA in situ)
- tdh: (Segmentation:14-19 somites, RNA in situ)
- zic1: (Segmentation:5-9 somites, RNA in situ) PMID:9778500; (Segmentation:5-9 somites, RNA in situ) PMID:18191121; 1 more
- hmx3a: (Segmentation:14-19 somites, RNA in situ)
- rfx4: (Segmentation:5-9 somites, RNA in situ) PMID:29243319
- rxrgb: (Segmentation:5-9 somites, RNA in situ) PMID:17195188; (Segmentation:14-19 somites, RNA in situ) PMID:17195188; 1 more
- atp1b2a: (Segmentation:5-9 somites, RNA in situ); (Segmentation:14-19 somites, RNA in situ)
- sp8b: (Segmentation:14-19 somites, RNA in situ)
- sox2: (Segmentation:5-9 somites, RNA in situ); (Segmentation:14-19 somites, RNA in situ)
- inka1b: (Segmentation:14-19 somites, RNA in situ)
- lfng: (Segmentation:5-9 somites, RNA in situ)
- hoxb4a: (Segmentation:14-19 somites, RNA in situ)
- fsta (follistatin a): (Segmentation:5-9 somites, RNA in situ) PMID:20809932
- meis2b: (Segmentation:14-19 somites, RNA in situ)
- pax3a: (Segmentation:14-19 somites, RNA in situ) PMID:10357894
- ptenb: (Segmentation:14-19 somites, RNA in situ) PMID:16193492
- irx4a: (Segmentation:14-19 somites, RNA in situ) PMID:16217788
- isl1a: (Segmentation:14-19 somites, RNA in situ)
- otx2b (orthodenticle homeobox 2b): (Segmentation:5-9 somites, RNA in situ)
- wls: (Segmentation:5-9 somites, RNA in situ)
- sox3: (Segmentation:5-9 somites, RNA in situ); (Segmentation:14-19 somites, RNA in situ)
- heyl: (Segmentation:14-19 somites, RNA in situ)
- jag1a: (Segmentation:14-19 somites, RNA in situ) PMID:15830385
- tube1: (Segmentation:14-19 somites, RNA in situ)
- her4.2: (Segmentation:10-13 somites, RNA in situ) PMID:15890328
- dact2: (Segmentation:5-9 somites, RNA in situ) PMID:15459392
- ptch2: (Segmentation:5-9 somites, RNA in situ) PMID:10642786
- copb1: (Segmentation:5-9 somites, RNA in situ)
- col18a1a: (Segmentation:5-9 somites, RNA in situ)
- arrdc2: (Segmentation:14-19 somites, RNA in situ)
- atp6v1h: (Segmentation:14-19 somites, RNA in situ)
- crip2 (cysteine rich protein 2): (Segmentation:5-9 somites, RNA in situ) PMID:18292601
- ackr3b: (Segmentation:5-9 somites, RNA in situ) PMID:18267076; (Segmentation:5-9 somites, RNA in situ) PMID:22791893
- agrn: (Segmentation:5-9 somites, RNA in situ) PMID:17110391
- irx1b: (Segmentation:14-19 somites, RNA in situ) PMID:16217788
- crabp2a: (Segmentation:14-19 somites, RNA in situ) PMID:15661643
- sox13: (Segmentation:14-19 somites, RNA in situ)
- ntn4: (Segmentation:5-9 somites, RNA in situ) PMID:22179604
- fgfr3: (Segmentation:14-19 somites, RNA in situ)
- sox11a: (Segmentation:14-19 somites, RNA in situ)
- hes6: (Segmentation:14-19 somites, RNA in situ)
- hpca: (Segmentation:14-19 somites, RNA in situ)
- hyou1: (Segmentation:5-9 somites, RNA in situ)
- greb1: (Segmentation:5-9 somites, RNA in situ)
- pou3f3a: (Segmentation:14-19 somites, RNA in situ) PMID:9507055
- lgr4: (Segmentation:14-19 somites, RNA in situ) PMID:21570488
- pabpc1b: (Segmentation:14-19 somites, RNA in situ)
- cxcl12a: (Segmentation:5-9 somites, RNA in situ) PMID:18267076; (Segmentation:5-9 somites, RNA in situ) PMID:22791893
- six3b: (Segmentation:5-9 somites, RNA in situ) PMID:9655819
- dnah9: (Segmentation:14-19 somites, RNA in situ)
- meis1b: (Segmentation:5-9 somites, RNA in situ) PMID:18656453; (Segmentation:5-9 somites, RNA in situ); 1 more
- mych: (Segmentation:5-9 somites, RNA in situ)
- ncam3: (Segmentation:14-19 somites, RNA in situ) PMID:30889190
- ssb (small RNA binding exonuclease protection factor La): (Segmentation:5-9 somites, RNA in situ)
- odad2 (outer dynein arm docking complex subunit 2): (Segmentation:14-19 somites, RNA in situ)
- bdnf: (Segmentation:5-9 somites, RNA in situ) PMID:11600319
- ift122: (Segmentation:14-19 somites, RNA in situ)
- cyp26a1 (cytochrome P450 family 26 subfamily A member 1): (Segmentation:5-9 somites, RNA in situ) PMID:17079270
- axin2: (Segmentation:14-19 somites, RNA in situ)
- hey2: (Segmentation:14-19 somites, RNA in situ)
- lbx1a: (Segmentation:5-9 somites, RNA in situ) PMID:19216761
- map1b: (Segmentation:10-13 somites, RNA in situ) PMID:26782621
- prtga: (Segmentation:10-13 somites, RNA in situ) PMID:16881056
- elovl4a (ELOVL fatty acid elongase 4a): (Segmentation:14-19 somites, RNA in situ)
- si:ch211-222l21.1 (si:ch211-222l21.1): (Segmentation:14-19 somites, RNA in situ)
- rxrga: (Segmentation:10-13 somites, RNA in situ) PMID:17195188; (Segmentation:5-9 somites, RNA in situ) PMID:17195188
- fgf13b (fibroblast growth factor 13b): (Segmentation:14-19 somites, RNA in situ)
- mdkb: (Segmentation:14-19 somites, RNA in situ)
- rhoub: (Segmentation:5-9 somites, RNA in situ)
- sox19a (SRY-box transcription factor 19a): (Segmentation:14-19 somites, RNA in situ) PMID:31842983
- sox21a: (Segmentation:14-19 somites, RNA in situ)
- vps9d1: (Segmentation:5-9 somites, RNA in situ)
- pax6a: (Segmentation:14-19 somites, RNA in situ) PMID:15932753
- camk2d2: (Segmentation:14-19 somites, RNA in situ) PMID:17103413
- etv5a: (Segmentation:5-9 somites, RNA in situ); (Segmentation:5-9 somites, RNA in situ) PMID:24101720
- cxcl12b: (Segmentation:14-19 somites, RNA in situ)
- her13: (Segmentation:5-9 somites, RNA in situ) PMID:21586122
- nrarpb: (Segmentation:14-19 somites, RNA in situ)
- hoxb5a: (Segmentation:14-19 somites, RNA in situ)
- myh10: (Segmentation:5-9 somites, RNA in situ) PMID:24613615
- flrt3: (Segmentation:14-19 somites, RNA in situ)
- rtn1a: (Segmentation:14-19 somites, RNA in situ)
- irx5b: (Segmentation:14-19 somites, RNA in situ) PMID:16217788
- smad1: (Segmentation:14-19 somites, RNA in situ)
- neurog1: (Segmentation:14-19 somites, RNA in situ) PMID:15932753
- marcksb (myristoylated alanine-rich protein kinase C substrate b): (Segmentation:5-9 somites, RNA in situ) PMID:23537994
- hs6st2: (Segmentation:14-19 somites, RNA in situ) PMID:17075883
- pcdh10b: (Segmentation:14-19 somites, RNA in situ)
- dlb: (Segmentation:14-19 somites, RNA in situ) PMID:15830385; (Segmentation:14-19 somites, RNA in situ)
- mpped2: (Segmentation:14-19 somites, RNA in situ)
- brd2a: (Segmentation:14-19 somites, RNA in situ) PMID:18402692
- nr5a2: (Segmentation:14-19 somites, RNA in situ) PMID:16162335
- sema6ca: (Segmentation:14-19 somites, RNA in situ) PMID:33811086
- unc5b: (Segmentation:14-19 somites, RNA in situ)
- gja1b: (Segmentation:5-9 somites, RNA in situ)
- msx1b: (Segmentation:14-19 somites, RNA in situ) PMID:30889190; (Segmentation:14-19 somites, RNA in situ) PMID:16499899
- pou3f2b: (Segmentation:14-19 somites, RNA in situ)
- nkx2.2a: (Segmentation:5-9 somites, RNA in situ)
- hoxb6b: (Segmentation:14-19 somites, RNA in situ)
- aldocb: (Segmentation:14-19 somites, RNA in situ)
- wu:fb19a03: (Segmentation:14-19 somites, RNA in situ)
- ccdc88c: (Segmentation:14-19 somites, RNA in situ) PMID:30948426
- robo3: (Segmentation:20-25 somites, RNA in situ) PMID:16129585; (Segmentation:26+ somites, RNA in situ) PMID:16129585; 3 more
- eif4g1b: (Segmentation:5-9 somites, RNA in situ)
- eif4a1a: (Segmentation:5-9 somites, RNA in situ)
- wu:fq20e08: (Segmentation:14-19 somites, RNA in situ)
- amer1: (Segmentation:5-9 somites, RNA in situ) PMID:38255806
- atp1b1a: (Segmentation:5-9 somites, RNA in situ)
- dla: (Segmentation:14-19 somites, RNA in situ) PMID:15768401
- plekhg4: (Segmentation:5-9 somites, RNA in situ)
- plscr3b: (Segmentation:14-19 somites, RNA in situ)
- palm1b (paralemmin 1b): (Segmentation:14-19 somites, RNA in situ)
- angptl2b: (Segmentation:14-19 somites, RNA in situ) PMID:15939380
- sulf2b: (Segmentation:5-9 somites, RNA in situ) PMID:16888327
- wnt4: (Segmentation:14-19 somites, RNA in situ)
- wu:fb17b11: (Segmentation:14-19 somites, RNA in situ); (Segmentation:5-9 somites, RNA in situ)
- dnai7: (Segmentation:14-19 somites, RNA in situ)
- hoxa2b: (Segmentation:14-19 somites, RNA in situ)
- alcama: (Segmentation:14-19 somites, RNA in situ) PMID:16750657
- mcoln1b: (Segmentation:5-9 somites, RNA in situ) PMID:23585356; (Segmentation:14-19 somites, RNA in situ) PMID:23585356
- id:ibd5028: (Segmentation:5-9 somites, RNA in situ)
- arl4ab (ARF like GTPase 4Ab): (Segmentation:14-19 somites, RNA in situ)
- hs3st3b1a: (Segmentation:10-13 somites, RNA in situ) PMID:17075882
- ccn1: (Segmentation:5-9 somites, RNA in situ) PMID:20503371
- cyp2p10: (Segmentation:14-19 somites, RNA in situ)
- tlr4bb: (Segmentation:14-19 somites, RNA in situ)
- nsfa: (Segmentation:14-19 somites, RNA in situ) PMID:16581508
- fzd7b: (Segmentation:5-9 somites, RNA in situ)
- id:ibd5025 (id:ibd5025): (Segmentation:5-9 somites, RNA in situ)
- meis2a: (Segmentation:14-19 somites, RNA in situ)
- kcnmb2a: (Segmentation:5-9 somites, RNA in situ) PMID:33728688
- fndc3a: (Segmentation:14-19 somites, RNA in situ) PMID:31527654
- hoxd13a: (Segmentation:14-19 somites, RNA in situ)
- tle3a: (Segmentation:14-19 somites, RNA in situ)
- pcdh18b: (Segmentation:5-9 somites, RNA in situ) PMID:18415941
- traf4a: (Segmentation:14-19 somites, RNA in situ)
- ascl1b: (Segmentation:14-19 somites, RNA in situ)
- irx3a: (Segmentation:14-19 somites, RNA in situ) PMID:16217788; (Segmentation:5-9 somites, RNA in situ)
- prtgb: (Segmentation:10-13 somites, RNA in situ) PMID:16881056
- il17rd: (Segmentation:5-9 somites, RNA in situ) PMID:20452340; (Segmentation:5-9 somites, RNA in situ)
- cdh6: (Segmentation:14-19 somites, RNA in situ) PMID:16258934; (Segmentation:14-19 somites, RNA in situ) PMID:16488669
- sf3b2: (Segmentation:5-9 somites, RNA in situ)
- id:ibd5149: (Segmentation:5-9 somites, RNA in situ)
- tanc2a: (Segmentation:14-19 somites, RNA in situ)
- nrp1a: (Segmentation:14-19 somites, RNA in situ) PMID:16110501
- crabp2b: (Segmentation:14-19 somites, RNA in situ) PMID:15661643
- wu:fq19e02: (Segmentation:14-19 somites, RNA in situ)
- onecutl: (Segmentation:14-19 somites, RNA in situ)
- reep5: (Segmentation:14-19 somites, RNA in situ)
- nr6a1b: (Segmentation:5-9 somites, RNA in situ) PMID:41733738
- mllt3: (Segmentation:14-19 somites, RNA in situ)
- notch1b: (Segmentation:14-19 somites, RNA in situ)
- hs6st1a: (Segmentation:10-13 somites, RNA in situ) PMID:16009360; (Segmentation:14-19 somites, RNA in situ) PMID:16009360; 1 more
- pou3f3b: (Segmentation:5-9 somites, RNA in situ) PMID:1417821
- neo1a: (Segmentation:14-19 somites, RNA in situ) PMID:15081375
- ncs1a: (Segmentation:14-19 somites, RNA in situ)
- hes3: (Segmentation:14-19 somites, RNA in situ); (Segmentation:14-19 somites, RNA in situ) PMID:15169758
- id:ibd5098: (Segmentation:5-9 somites, RNA in situ)
- brd2b: (Segmentation:14-19 somites, RNA in situ) PMID:18402692
- irx3b: (Segmentation:14-19 somites, RNA in situ) PMID:16217788
- ndst3: (Segmentation:5-9 somites, RNA in situ) PMID:25767878
- mxi1: (Segmentation:5-9 somites, RNA in situ)
- id:ibd2249: (Segmentation:5-9 somites, RNA in situ)
- hspa4b: (Segmentation:5-9 somites, RNA in situ)
- kcnn2: (Segmentation:5-9 somites, RNA in situ) PMID:33728688
- lratd1: (Segmentation:14-19 somites, RNA in situ)
- lhx1a: (Segmentation:5-9 somites, RNA in situ) PMID:10683174; (Segmentation:14-19 somites, RNA in situ) PMID:10683174
- rxraa: (Segmentation:5-9 somites, RNA in situ) PMID:17195188; (Segmentation:10-13 somites, RNA in situ) PMID:17195188; 1 more
- tjp1a: (Segmentation:10-13 somites, immunohistochemistry) PMID:19759292; (Segmentation:14-19 somites, immunohistochemistry) PMID:19759292; 1 more
- sox19b: (Segmentation:14-19 somites, RNA in situ) PMID:31842983
- vasna: (Segmentation:5-9 somites, RNA in situ) PMID:16125671
- wnt1: (Segmentation:5-9 somites, RNA in situ) PMID:9671579; (Segmentation:5-9 somites, RNA in situ) PMID:22466506; 3 more
- hnf1ba: (Segmentation:5-9 somites, RNA in situ) PMID:15175248
- mcoln1a: (Segmentation:5-9 somites, RNA in situ) PMID:23585356
- dlc: (Segmentation:14-19 somites, RNA in situ)
- edn1 (endothelin 1): (Segmentation:14-19 somites, RNA in situ)
- anos1a: (Segmentation:14-19 somites, RNA in situ)
- ptprz1b: (Segmentation:14-19 somites, RNA in situ)
- hoxc6a: (Segmentation:14-19 somites, RNA in situ)
- shha: (Segmentation:5-9 somites, RNA in situ) PMID:15459392; (Segmentation:5-9 somites, RNA in situ) PMID:7583153
- fgf3: (Segmentation:5-9 somites, RNA in situ)
- lin7c (lin-7 cell polarity scaffold C): (Segmentation:5-9 somites, immunohistochemistry) PMID:19759292
- cdh2: (Segmentation:5-9 somites, immunohistochemistry) PMID:18045497; (Segmentation:14-19 somites, RNA in situ) PMID:30889190
- kdm5ba: (Segmentation:5-9 somites, RNA in situ)
- hes1: (Segmentation:5-9 somites, RNA in situ) PMID:31301200
- wnt10b: (Segmentation:14-19 somites, RNA in situ); (Segmentation:14-19 somites, RNA in situ) PMID:15944182
- hoxb1a: (Segmentation:14-19 somites, RNA in situ)
- tagln3b: (Segmentation:14-19 somites, RNA in situ)
- hoxc12b: (Segmentation:14-19 somites, RNA in situ)
- dusp8a: (Segmentation:14-19 somites, RNA in situ)
- fgf8a: (Segmentation:5-9 somites, RNA in situ); (Segmentation:5-9 somites, RNA in situ) PMID:10603341; 1 more
- id:ibd3370: (Segmentation:5-9 somites, RNA in situ)
- arrb2b (arrestin, beta 2b): (Segmentation:5-9 somites, RNA in situ) PMID:22791893
- wu:fc51d09: (Segmentation:5-9 somites, RNA in situ); (Segmentation:14-19 somites, RNA in situ)
- arrb1: (Segmentation:5-9 somites, RNA in situ) PMID:22791893
- twist1b: (Segmentation:5-9 somites, RNA in situ) PMID:17685477
- glcea: (Segmentation:14-19 somites, RNA in situ)
- gli3: (Segmentation:5-9 somites, RNA in situ) PMID:15617692
- pard6gb: (Segmentation:14-19 somites, RNA in situ)
- iars1: (Segmentation:5-9 somites, RNA in situ) PMID:27426735
- id1: (Segmentation:5-9 somites, RNA in situ)
- slc6a9 (solute carrier family 6 member 9): (Segmentation:14-19 somites, RNA in situ) PMID:16014722
- atp6v0d1: (Segmentation:14-19 somites, RNA in situ)
- dnajc6: (Segmentation:14-19 somites, RNA in situ) PMID:20082716
- fzd7a: (Segmentation:14-19 somites, RNA in situ)
- st8sia2: (Segmentation:5-9 somites, RNA in situ)
- kcnn1b: (Segmentation:5-9 somites, RNA in situ) PMID:33728688
- hoxa5a: (Segmentation:14-19 somites, RNA in situ)
- sfrp2: (Segmentation:5-9 somites, RNA in situ) PMID:16504595; (Segmentation:10-13 somites, RNA in situ) PMID:16504595; 1 more
- daw1 (dynein assembly factor with WD repeats 1): (Segmentation:14-19 somites, RNA in situ)
- wnt11: (Segmentation:14-19 somites, RNA in situ) PMID:16120642
- foxb1b: (Segmentation:14-19 somites, RNA in situ)
- grem1a: (Segmentation:10-13 somites, RNA in situ) PMID:15749084
- dact1: (Segmentation:5-9 somites, RNA in situ) PMID:15539487
- boc: (Segmentation:14-19 somites, RNA in situ)
- gnao1a: (Segmentation:14-19 somites, RNA in situ)
- sb:eu538: (Segmentation:14-19 somites, RNA in situ)
- ca16b: (Segmentation:14-19 somites, RNA in situ)
- tcf7: (Segmentation:10-13 somites, RNA in situ) PMID:18062957

Further genes annotated to more specific terms (185):
ackr3a, adamts18, akt1, appb, ascl1a, atoh1c, atoh8, atp1b3a, atr, auts2a, auts2b, bckdk, bhlhe22, bmpr1ba, cdh1, cfap52, cicb, cldn5a, cnpy1, cobl, csrnp1b, cyp26b1, cyp26c1, dacha, dachb,
dbx1a, dbx1b, dcc, dkk1b, dmbx1a, dmbx1b, dusp6, ebf2, efna2a, efnb2a, emilin1a, emx1, emx3, en1a, en2a, en2b, enc3, eomesa, epha7, esf1, etv4, etv5b, exd1, fbrsl1, fgf22,
fgf8b, fgfr1a, fgfr1b, fgfr2, fibinb, fignl2, fosaa, fosab, fosl2, foxa2, foxd2, foxd3, foxg1a, fstl1b, gbx2, gemin4, gli1, grhl2b, gsx1, gsx2, her2, her4.1, her5, her8a, hgfa,
hgfb, hif1an, hoxa4a, hoxd4a, hs3st3b1b, hspb8, id2a, id:ibd2031, ier2a, irx1a, irx7, ism1, jag2b, kirrel1a, lef1, lhx2b, lmx1ba, lmx1bb, lnx2b, lrrtm1, mab21l2, mcm2, met, mnx1, mnx2a,
msx1a, msx3, myt1a, nav2b, ncam1a, ncam1b, ndst2b, nectin1a, negr1, neurod1, nkd1, nkx6-1, nr2f1a, nr2f1b, nr2f2, nr2f5, nr2f6b, ntn1b, oc90, otpb, otx1, otx2a, pax2a, pax2b, pax3b,
pax7a, pax7b, pax8, pcdh18a, pcdh19, pdgfaa, pdgfbb, peli1b, phox2a, pkd1b, plxna2, pou3f1, prdm16, qkib, raraa, rasl11b, rax, rfx2, rgma, rorca, rsph4a, rsph9, rspo2, s1pr2, sap30l,
sb:cb101, scrt1a, scube2, sema3aa, sema6a, sfrp1a, sfrp5, six3a, slc12a4, slc4a2a, snai1b, sox4a, sox9b, sp8a, spaw, spry4, tenm4, tpbg1b, tshz3a, tshz3b, uba2, uncx, vax1, vax2, wnk1b,
wnt3a, wnt7ba, wnt7bb, wnt8b, zbtb16a, zic2a, zic2b, zic3, zic4, znf703
